Organism: Homo sapiens
Source: Enrichr library Rummagene kinases
Set type: gene sets mined from supplementary tables of open-access papers
Resource: https://rummagene.com/

Genes (13):
- CCND2 (cyclin D2)
- DAXX (death domain associated protein)
- ERBB4 (erb-b2 receptor tyrosine kinase 4)
- FLT3 (fms related receptor tyrosine kinase 3)
- H3C13 (H3 clustered histone 13)
- H3C14 (H3 clustered histone 14)
- H3C15 (H3 clustered histone 15)
- KDM5A (lysine demethylase 5A)
- PDGFRA (platelet derived growth factor receptor alpha)
- PPM1D (protein phosphatase, Mg2+/Mn2+ dependent 1D)
- RICTOR (RPTOR independent companion of MTOR complex 2)
- SRC (SRC proto-oncogene, non-receptor tyrosine kinase)
- VEGFA (vascular endothelial growth factor A)

Gene list: PMC9385964-Table2.docx-0-ATM ATM
Study: PMC9385964
